GO term: hormone secretion
Species: Homo sapiens
Database: Gene Ontology annotations
Description: The regulated release of hormones, substances with a specific regulatory effect on a particular organ or group of cells.
Identifier: GO:0046879
Parent terms: is a hormone transport; is a signal release
Child terms with annotated genes: histamine secretion involved in inflammatory response (4); peptide hormone secretion (46); gonadotropin secretion (4); steroid hormone secretion (4)
Aspect: biological process
Evidence codes: IBA biological aspect of ancestor; IEA electronic annotation

Genes annotated directly (2):
- STX1A (syntaxin 1A): involved in, IEA
- FFAR4 (free fatty acid receptor 4): involved in, IBA

Further genes annotated to more specific terms (55):
- SELENOT (selenoprotein T)
- NIBAN2 (niban apoptosis regulator 2)
- PTPRN2 (protein tyrosine phosphatase receptor type N2)
- ADCYAP1 (adenylate cyclase activating polypeptide 1)
- FOXD1 (forkhead box D1)
- PRKACA (protein kinase cAMP-activated catalytic subunit alpha)
- TBX3 (T-box transcription factor 3)
- FAM3B (FAM3 metabolism regulating signaling molecule B)
- WNK4 (WNK lysine deficient protein kinase 4)
- FSHB (follicle stimulating hormone subunit beta)
- ECRG4 (ECRG4 augurin precursor)
- PTPRN (protein tyrosine phosphatase receptor type N)
- GHRL (ghrelin and obestatin prepropeptide)
- TACR2 (tachykinin receptor 2)
- CPLX1 (complexin 1)
- GAL (galanin and GMAP prepropeptide)
- GNRHR (gonadotropin releasing hormone receptor)
- KCNQ1 (potassium voltage-gated channel subfamily Q member 1)
- EDN3 (endothelin 3)
- PDX1 (pancreatic and duodenal homeobox 1)
- CDK16 (cyclin dependent kinase 16)
- LYN (LYN proto-oncogene, Src family tyrosine kinase)
- BTK (Bruton tyrosine kinase)
- CLTRN (collectrin, amino acid transport regulator)
- SNX19 (sorting nexin 19)
- RAB11B (RAB11B, member RAS oncogene family)
- EDN1 (endothelin 1)
- GHSR (growth hormone secretagogue receptor)
- HNF1A (HNF1 homeobox A)
- CPLX3 (complexin 3)
- INHBA (inhibin subunit beta A)
- PARK7 (Parkinsonism associated deglycase)
- FSHR (follicle stimulating hormone receptor)
- IL6 (interleukin 6)
- SNAPIN (SNAP associated protein)
- CYB5R4 (cytochrome b5 reductase 4)
- RAB1A (RAB1A, member RAS oncogene family)
- NPFF (neuropeptide FF-amide peptide precursor)
- HNF1B (HNF1 homeobox B)
- SLC30A8 (solute carrier family 30 member 8)
- CGA (glycoprotein hormones, alpha polypeptide)
- MAFA (MAF bZIP transcription factor A)
- EXOC3L1 (exocyst complex component 3 like 1)
- CARTPT (CART prepropeptide)
- NEUROD1 (neuronal differentiation 1)
- TOR2A (torsin family 2 member A)
- RAB11FIP2 (RAB11 family interacting protein 2)
- RAB11FIP5 (RAB11 family interacting protein 5)
- RIMS2 (regulating synaptic membrane exocytosis 2)
- GHRH (growth hormone releasing hormone)
- SNAP23 (synaptosome associated protein 23)
- RAB3A (RAB3A, member RAS oncogene family)
- VIP (vasoactive intestinal peptide)
- SLC18A2 (solute carrier family 18 member A2)
- CAMK2G (calcium/calmodulin dependent protein kinase II gamma)
